Compound: PD241849
Species: Homo sapiens
Database: Probes & Drugs

Targets (6):
- ADRA1A (adrenoceptor alpha 1A): cellular pActivity 7.5
- ADRA1B (adrenoceptor alpha 1B): cellular pActivity 7.04
- ADRA1D (adrenoceptor alpha 1D): cellular pActivity 7.78
- AMPC: biochemical pActivity 6.2
- FBXO3 (F-box protein 3): biochemical pActivity 4.75
- HTR1A (5-hydroxytryptamine receptor 1A): biochemical pActivity 8.74
